Organism: Saccharomyces cerevisiae S288C
Source: Gene Ontology annotations
Aspect: molecular function
Evidence codes: IGI genetic interaction

Genes annotated directly (1):
- TAT1 (amino acid transporter TAT1): enables, IGI with TRP1 PMID:7523855; IGI with TAT2 PMID:7523855

GO term: low-affinity tryptophan transmembrane transporter activity
Catalysis of the low-affinity transfer of L-tryptophan from one side of a membrane to the other. Tryptophan is 2-amino-3-(1H-indol-3-yl)propanoic acid. In low-affinity transport the transporter is able to bind the solute only if it is present at very high concentrations.
Identifier: GO:0022893
Parent terms: is a L-tryptophan transmembrane transporter activity
